# A band (GO:0031672)

Organism: Rattus norvegicus
Source: miEAA, GO Annotations indirect mature

microRNAs (3):
rno-miR-133a-5p, rno-miR-25-3p, rno-miR-378a-3p
